Organism: Homo sapiens
Source: miEAA, miRWalk GO mature

microRNAs (11):
- hsa-miR-93-3p
- hsa-miR-192-5p
- hsa-miR-26b-5p
- hsa-miR-34a-5p
- hsa-miR-16-5p
- hsa-miR-23a-3p
- hsa-miR-1-3p
- hsa-let-7b-5p
- hsa-miR-155-5p
- hsa-miR-191-5p
- hsa-miR-335-5p

microRNA set: GO0044539 long chain fatty acid import
